tail paraxial mesenchyme
Mus musculus, Alliance of Genome Resources curated wild-type expression

Identifier: EMAPA:16751
Parent terms: is a paraxial mesenchyme; part of tail mesenchyme
Child terms with annotated genes: tail unsegmented mesenchyme (171); tail somite (185)
Aspect: anatomical structure

Genes expressed here (150):
- Abca9 (ATP-binding cassette, sub-family A member 9): (TS23, RNA in situ) PMID:21267068
- Abtb2 (ankyrin repeat and BTB domain containing 2): (TS23, RNA in situ) PMID:21267068
- Adamtsl2 (ADAMTS-like 2): (TS23, RNA in situ) PMID:21267068
- Ahsg (alpha-2-HS-glycoprotein): (TS23, RNA in situ) PMID:21267068
- Amacr (alpha-methylacyl-CoA racemase): (TS23, RNA in situ) PMID:21267068
- Arhgap39 (Rho GTPase activating protein 39): (TS23, RNA in situ) PMID:21267068
- Arpp21 (cyclic AMP-regulated phosphoprotein, 21): (TS23, RNA in situ) PMID:21267068
- Asxl1 (ASXL transcriptional regulator 1): (TS18, RNA in situ) PMID:16412590; (TS17, RNA in situ) PMID:16412590
- Atp8b2 (ATPase, class I, type 8B, member 2): (TS23, RNA in situ) PMID:21267068
- B3galt2 (UDP-Gal:betaGlcNAc beta 1,3-galactosyltransferase, polypeptide 2): (TS23, RNA in situ) PMID:21267068
- BC061237 (cDNA sequence BC061237): (TS23, RNA in situ) PMID:21267068
- Bcs1l (BCS1 homolog, ubiquinol-cytochrome c reductase complex chaperone): (TS23, immunohistochemistry) PMID:17049929
- Bex2 (brain expressed X-linked 2): (TS23, RNA in situ) PMID:21267068
- Cacnb1 (calcium channel, voltage-dependent, beta 1 subunit): (TS23, RNA in situ) PMID:21267068
- Camk2b (calcium/calmodulin-dependent protein kinase II, beta): (TS23, RNA in situ) PMID:21267068
- Ccl7 (C-C motif chemokine ligand 7): (TS23, RNA in situ) PMID:21267068
- Ccn4 (cellular communication network factor 4): (TS23, RNA in situ) PMID:21267068
- Cer1 (cerberus 1, DAN family BMP antagonist): (TS15, RNA in situ) PMID:9501024
- Chrnb1 (cholinergic receptor nicotinic beta 1 subunit): (TS23, RNA in situ) PMID:21267068
- Cited1 (Cbp/p300-interacting transactivator with Glu/Asp-rich carboxy-terminal domain 1): (TS23, RNA in situ) PMID:21267068
- Col14a1 (collagen, type XIV, alpha 1): (TS23, RNA in situ) PMID:21267068
- Csrp3 (cysteine and glycine-rich protein 3): (TS23, RNA in situ) PMID:21267068
- Dapk1 (death associated protein kinase 1): (TS15, RNA in situ) PMID:16061358
- Dll1 (delta like canonical Notch ligand 1): (TS17, RNA in situ) PMID:7671806; (TS15, RNA in situ) PMID:11262239; 1 more
- Dlx1 (distal-less homeobox 1): (TS23, RNA in situ) PMID:21267068
- Dync1i1 (dynein cytoplasmic 1 intermediate chain 1): (TS23, RNA in situ) PMID:21267068
- Efnb2 (ephrin B2): (TS17, RNA in situ) PMID:7651410
- Epha4 (Eph receptor A4): (TS19, RNA in situ) PMID:11973278
- Erbb2 (erb-b2 receptor tyrosine kinase 2): (TS23, RNA in situ) PMID:21267068
- Erbb3 (erb-b2 receptor tyrosine kinase 3): (TS23, RNA in situ) PMID:21267068
- Ezh2 (enhancer of zeste 2 polycomb repressive complex 2 subunit): (TS19, RNA in situ) PMID:15520282
- Faap100 (Fanconi anemia core complex associated protein 100): (TS23, RNA in situ) PMID:21267068
- Fancc (Fanconi anemia, complementation group C): (TS20, RNA in situ) PMID:8789444
- Fap (fibroblast activation protein): (TS23, RNA in situ) PMID:21267068
- Fdps (farnesyl diphosphate synthetase): (TS23, RNA in situ) PMID:21267068
- Fgd1 (FYVE, RhoGEF and PH domain containing 1): (TS23, RNA in situ) PMID:21267068
- Fgfr1 (fibroblast growth factor receptor 1): (TS15, RNA in situ) PMID:11262239
- Fgfr4 (fibroblast growth factor receptor 4): (TS23, RNA in situ) PMID:21267068
- Fgfrl1 (fibroblast growth factor receptor-like 1): (TS23, RNA in situ) PMID:21267068
- Fjx1 (four jointed box 1): (TS19, RNA in situ) PMID:16145673
- Fmod (fibromodulin): (TS23, RNA in situ) PMID:21267068
- Frmd5 (FERM domain containing 5): (TS23, RNA in situ) PMID:21267068
- Gad1 (glutamate decarboxylase 1): (TS15, RNA in situ) PMID:11178105
- Gatm (glycine amidinotransferase (L-arginine:glycine amidinotransferase)): (TS23, RNA in situ) PMID:21267068
- Gbx2 (gastrulation brain homeobox 2): (TS17, RNA in situ) PMID:10021340
- Gdf11 (growth differentiation factor 11): (TS18, RNA in situ) PMID:10075854
- Gdnf (glial cell line derived neurotrophic factor): (TS15, RNA in situ) PMID:8808409
- Gfra1 (glial cell line derived neurotrophic factor family receptor alpha 1): (TS23, RNA in situ) PMID:21267068
- Gfy (golgi-associated olfactory signaling regulator): (TS23, RNA in situ) PMID:21267068
- Gjd4 (gap junction protein, delta 4): (TS23, RNA in situ) PMID:21267068
- Glipr2 (GLI pathogenesis-related 2): (TS23, RNA in situ) PMID:21267068
- Hipk3 (homeodomain interacting protein kinase 3): (TS23, RNA in situ) PMID:21267068
- Hoxa4 (homeobox A4): (TS20, RNA in situ) PMID:7768176
- Hoxa5 (homeobox A5): (TS18, RNA in situ) PMID:10633854
- Hoxa7 (homeobox A7): (TS18, RNA in situ) PMID:10633854
- Hoxb3 (homeobox B3): (TS19, RNA in situ) PMID:8625838
- Hoxc4 (homeobox C4): (TS21, RNA in situ) PMID:7768176
- Hoxc5 (homeobox C5): (TS21, RNA in situ) PMID:7768176; (TS23, RNA in situ) PMID:21267068
- Hoxc6 (homeobox C6): (TS20, RNA in situ) PMID:7768176
- Hoxc8 (homeobox C8): (TS20, RNA in situ) PMID:9716520; (TS18, RNA in situ) PMID:10633854
- Hoxc9 (homeobox C9): (TS18, RNA in situ) PMID:10633854; (TS18, RNA in situ) PMID:7768176
- Hoxd10 (homeobox D10): (TS21, RNA in situ) PMID:7768176
- Hoxd11 (homeobox D11): (TS20, RNA in situ) PMID:7768176
- Hoxd13 (homeobox D13): (TS20, RNA in situ) PMID:1685889
- Hoxd8 (homeobox D8): (TS15, RNA in situ) PMID:11311170; (TS21, RNA in situ) PMID:7768176
- Hoxd9 (homeobox D9): (TS21, RNA in situ) PMID:7768176
- Hs6st1 (heparan sulfate 6-O-sulfotransferase 1): (TS23, RNA in situ) PMID:21267068
- Hs6st2 (heparan sulfate 6-O-sulfotransferase 2): (TS22, RNA in situ) PMID:15499561
- Hspb2 (heat shock protein family B (small) member 2): (TS23, RNA in situ) PMID:21267068
- Hspb3 (heat shock protein family B (small) member 3): (TS23, RNA in situ) PMID:21267068
- Itga11 (integrin alpha 11): (TS23, RNA in situ) PMID:21267068
- Itgb1bp2 (integrin beta 1 binding protein 2): (TS23, RNA in situ) PMID:21267068
- Kcna5 (potassium voltage-gated channel, shaker-related subfamily, member 5): (TS23, RNA in situ) PMID:21267068
- Kif1b (kinesin family member 1B): (TS23, RNA in situ) PMID:21267068
- Kit (Kit proto-oncogene receptor tyrosine kinase): (TS17, RNA in situ) PMID:8806824
- Klhl13 (kelch-like 13): (TS23, RNA in situ) PMID:21267068
- Klhl40 (kelch-like 40): (TS23, RNA in situ) PMID:21267068
- Krtap13-20 (keratin associated protein 13-20): (TS23, RNA in situ) PMID:21267068
- Lfng (LFNG O-fucosylpeptide 3-beta-N-acetylglucosaminyltransferase): (TS19, RNA in situ) PMID:11973278; (TS17, RT-PCR) PMID:24560643
- Lin28a (lin-28 homolog A): (TS23, immunohistochemistry) PMID:14643679
- Lmod3 (leiomodin 3 (fetal)): (TS23, RNA in situ) PMID:21267068
- Lpar4 (lysophosphatidic acid receptor 4): (TS23, RNA in situ) PMID:21267068
- Lpl (lipoprotein lipase): (TS23, RNA in situ) PMID:21267068
- Macf1 (microtubule-actin crosslinking factor 1): (TS23, RNA in situ) PMID:21267068
- Meox1 (mesenchyme homeobox 1): (TS15, RNA in situ) PMID:21331042
- Mesp2 (mesoderm posterior 2): (TS19, RNA in situ) PMID:17531978; (TS19, knock-in reporter) PMID:11973278; 2 more
- Mospd1 (motile sperm domain containing 1): (TS23, RNA in situ) PMID:21267068
- Musk (muscle, skeletal, receptor tyrosine kinase): (TS23, RNA in situ) PMID:21267068
- Mustn1 (musculoskeletal, embryonic nuclear protein 1): (TS23, RNA in situ) PMID:21267068
- Mybpc1 (myosin binding protein C, slow-type): (TS23, RNA in situ) PMID:21267068
- Myf5 (myogenic factor 5): (TS23, RNA in situ) PMID:21267068
- Myh3 (myosin, heavy polypeptide 3, skeletal muscle, embryonic): (TS23, RNA in situ) PMID:21267068
- Myh4 (myosin, heavy polypeptide 4, skeletal muscle): (TS23, RNA in situ) PMID:21267068
- Myh7b (myosin, heavy chain 7B, cardiac muscle, beta): (TS23, RNA in situ) PMID:21267068
- Myl1 (myosin, light polypeptide 1): (TS23, RNA in situ) PMID:21267068
- Myl4 (myosin, light polypeptide 4): (TS23, RNA in situ) PMID:21267068
- Myl6b (myosin, light polypeptide 6B): (TS23, RNA in situ) PMID:21267068
- Mymx (myomixer, myoblast fusion factor): (TS23, RNA in situ) PMID:21267068
- Myod1 (myogenic differentiation 1): (TS23, RNA in situ) PMID:21267068
- Myom2 (myomesin 2): (TS23, RNA in situ) PMID:21267068
- Nell2 (NEL-like 2): (TS23, RNA in situ) PMID:21267068
- Nnat (neuronatin): (TS23, RNA in situ) PMID:21267068
- Notch1 (notch 1): (TS15, RNA in situ) PMID:10906448; (TS15, RNA in situ) PMID:11262239
- Notch2 (notch 2): (TS15, RNA in situ) PMID:11262239
- Nrarp (Notch-regulated ankyrin repeat protein): (TS15, RNA in situ) PMID:11783997; (TS17, RNA in situ) PMID:11783997
- Pacs2 (phosphofurin acidic cluster sorting protein 2): (TS23, RNA in situ) PMID:21267068
- Pappa (pregnancy-associated plasma protein A): (TS19, RNA in situ) PMID:14973274; (TS17, RNA in situ) PMID:14973274; 1 more
- Parm1 (prostate androgen-regulated mucin-like protein 1): (TS23, RNA in situ) PMID:21267068
- Pax1 (paired box 1): (TS20, RNA in situ) PMID:2453291; (TS20, RNA in situ) PMID:8625838; 1 more
- Pax9 (paired box 9): (TS22, RNA in situ) PMID:7649395
- Pdgfa (platelet derived growth factor, alpha): (TS23, RNA in situ) PMID:21267068
- Phlda1 (pleckstrin homology like domain, family A, member 1): (TS23, RNA in situ) PMID:21267068
- Pnma8b (PNMA family member 8B): (TS23, RNA in situ) PMID:21267068
- Podn (podocan): (TS23, RNA in situ) PMID:21267068
- Pole2 (polymerase (DNA directed), epsilon 2 (p59 subunit)): (TS23, RNA in situ) PMID:21267068
- Ppfia4 (protein tyrosine phosphatase, receptor type, f polypeptide (PTPRF), interacting protein (liprin), alpha 4): (TS23, RNA in situ) PMID:21267068
- Ppm1l (protein phosphatase 1 (formerly 2C)-like): (TS23, RNA in situ) PMID:21267068
- Prr32 (proline rich 32): (TS23, RNA in situ) PMID:21267068
- Prune2 (prune homolog 2): (TS23, RNA in situ) PMID:21267068
- Ptk7 (PTK7 protein tyrosine kinase 7): (TS16, RNA in situ) PMID:15019986
- Pycr1 (pyrroline-5-carboxylate reductase 1): (TS23, RNA in situ) PMID:21267068
- Rarg (retinoic acid receptor, gamma): (TS17, RNA in situ) PMID:9415428
- Rbm20 (RNA binding motif protein 20): (TS23, RNA in situ) PMID:21267068
- Ripply2 (ripply transcriptional repressor 2): (TS19, RNA in situ) PMID:17531978
- Rtl3 (retrotransposon Gag like 3): (TS23, RNA in situ) PMID:21267068
- Sall4 (spalt like transcription factor 4): (TS15, RNA in situ) PMID:30401915; (TS15, knock-in reporter) PMID:30401915
- Smpx (small muscle protein, X-linked): (TS23, RNA in situ) PMID:21267068
- Ssr1 (signal sequence receptor, alpha): (TS23, RNA in situ) PMID:21267068
- Stxbp6 (syntaxin binding protein 6 (amisyn)): (TS23, RNA in situ) PMID:21267068
- T (brachyury, T-box transcription factor T): (TS17, RNA in situ) PMID:9415428
- Tbx18 (T-box18): (TS17, RNA in situ) PMID:11118889
- Tbx20 (T-box 20): (TS23, RNA in situ) PMID:21267068
- Tbx6 (T-box 6): (TS16, RNA in situ) PMID:12464437
- Tceal3 (transcription elongation factor A (SII)-like 3): (TS23, RNA in situ) PMID:21267068
- Tcf15 (transcription factor 15): (TS15, RNA in situ) PMID:11262239
- Thbs4 (thrombospondin 4): (TS23, RNA in situ) PMID:21267068
- Tmcc3 (transmembrane and coiled coil domains 3): (TS23, RNA in situ) PMID:21267068
- Tmtc2 (transmembrane and tetratricopeptide repeat containing 2): (TS23, RNA in situ) PMID:21267068
- Tnfrsf12a (tumor necrosis factor receptor superfamily, member 12a): (TS23, RNA in situ) PMID:21267068
- Tox3 (TOX high mobility group box family member 3): (TS23, RNA in situ) PMID:21267068
- Trnp1 (TMF1-regulated nuclear protein 1): (TS23, RNA in situ) PMID:21267068
- Tspan9 (tetraspanin 9): (TS23, RNA in situ) PMID:21267068
- Twist2 (twist basic helix-loop-helix transcription factor 2): (TS20, RNA in situ) PMID:10769239; (TS21, RNA in situ) PMID:10769239
- Ufsp1 (UFM1-specific peptidase 1): (TS23, RNA in situ) PMID:21267068
- Uqcrh (ubiquinol-cytochrome c reductase hinge protein): (TS23, RNA in situ) PMID:21267068
- Wnt5a (WNT family member 5A): (TS17, RNA in situ) PMID:9415428
- Yaf2 (YY1 associated factor 2): (TS16, RNA in situ) PMID:14557078
- Zdbf2 (zinc finger, DBF-type containing 2): (TS23, RNA in situ) PMID:21267068
- Zfp469 (zinc finger protein 469): (TS23, RNA in situ) PMID:21267068
- Zfp879 (zinc finger protein 879): (TS23, RNA in situ) PMID:21267068

Further genes annotated to more specific terms (281):
Foxd2, Greb1l, Nxn, Rspo3, Myf6, Ttn, Fn1, Kcne5, Apod, S1pr3, Cdk12, Melk, Resf1, Lef1, Lpar1, Sema3a, Cdk13, Hoxd4, Lingo1, Ociad1, Amer1, Twist1, Gja1, Kitl, Nkd1,
Gpx4, Sema5a, Cav1, Firre, Spry2, Col4a1, Id1, Peli3, Ism1, Dmpk, Ezh1, Hnrnpl, Hes5, Shroom3, Nkx3-2, Fbn2, Fam181b, Zic3, Septin3, Msc, Sox11, Fgf7, Tbx10, Daam1, Sp5,
Pcdh8, Fscn1, Pax7, Dbn1, Cdh3, Sfrp1, Selenop, Vtn, Sox9, Tcof1, Zic2, Mif, Uncx, Fgf9, Hes6, Ndrg1, Arl4d, Fgf17, Dct, Dact1, Meg3, Septin9, Etv5, Mdk, Nupr1,
Ptch1, Tnfrsf19, Tpm1, Bhlhe41, Plpp3, Nck2, Fgf18, Mesp1, Dusp6, Sin3b, Mkx, Pdzrn3, Baz2a, Pknox2, Flna, Ipo8, Tenm4, Il17rd, Pcsk6, Hoxb1, Mab21l2, Fgf8, Lbx1, Lhfpl2, Vcan,
Lamc1, Scx, Ankrd2, Xirp1, En1, Gnas, Hoxd1, Ybx3, Hoxa1, S1pr2, Hoxb7, Arg1, Axin2, Dusp22, Greb1, Sall1, Hey2, Ifitm1, Egln3, Trim28, Foxf1, Hnrnpu, Pgm5, Shisa2, Hipk2,
Six1, Fat1, Tgfb2, Fzd1, Tfdp1, Mia3, Zfp217, Trim71, Cib2, Aldh1a2, Fgf12, Bmp4, Nrp2, Foxn2, Hoxc13, Plagl1, Acvr1, Nav2, Gtf2ird1, Ror2, Nid1, Fgf6, Ets2, Hoxb13, Arx,
Wnt16, Acta1, Gadd45g, Mir107, S1pr5, Lrrtm4, Dsp, Pdgfra, Dact2, Sfrp2, Epha1, Ldb1, Dusp4, Atf7ip, Clstn2, Hey1, Snai1, Dpf3, Cyp26a1, Itga5, Hoxb6, Stk36, Mib1, Jade1, Col2a1,
Foxc2, Popdc2, Maml1, Scube3, Spred2, Hoxa9, Add3, Cyp26b1, Tes, Myog, Cdx2, Mest, Bcat2, Jag1, Stc1, Heyl, Efna3, Actc1, Lrrtm3, Rhpn2, Hes7, Cdh2, Gnasas1, Zfp62, Extl1,
Daam2, Rftn1, Adgrg6, Nkx3-1, Vgll2, Arl4a, Cxcl15, Fabp7, Rflna, Mef2a, Palld, Fzd7, Spry4, Dll3, Msgn1, Lama1, Sim1, Hymai, Col1a2, Spry1, Cthrc1, Bnip3, Tle3, Limch1, Lgals1,
Col23a1, Slc35a3, Gfpt1, Pax3, Btg2, Dmrt2, Cdx1, Golga2, Reep6, Slc35a5, Foxc1, Mapk3, Nbl1, Fst, Nrk, Mpzl2, Magi1, Anxa11, Col1a1, Flrt3, Nab1, Wnt3a, Vwa2, Des, Rxrg,
P3h2, Cdx4, Abca1, Frzb, Igsf8, Myocd, Aplnr, Nck1, Slc9a9, Pcdh19, Met, Tcap, Snai2, Klf5, Nkd2, Pkdcc, Adra2a, Tbx1, Arid5b, Ccn1, Chst7, Ripply1, Gpr15lg, Fgf4, Mapk1,
Eogt, Smad2, Lamb1, Lamp1, Ccdc88a, Foxb1
